Lower limb spasticity
Homo sapiens, Human Phenotype Ontology gene annotations

Spasticity (velocity-dependent increase in tonic stretch reflexes with increased muscle tone and hyperexcitable tendon reflexes) in the muscles of the lower limbs, hips, and pelvis.

Identifier: HP:0002061
Synonyms: Lower extremities spasticity; Lower extremity spasticity; Spastic lower extremities; Spastic lower extremity; Spastic lower limb; Spastic lower limbs
Parent terms: is a Appendicular spasticity
Child terms with annotated genes: Spastic paraplegia (122); Spastic paraparesis (95)

Genes with this phenotype in their diseases (153):
- ABCD1: X-linked cerebral adrenoleukodystrophy (ORPHA:139396, occasional)
- ACBD6: neurodevelopmental disorder with progressive movement abnormalities (OMIM:620785, 27/34)
- ACTL6B: developmental and epileptic encephalopathy, 76 (OMIM:618468)
- ADGRG1: Bilateral perisylvian polymicrogyria (ORPHA:98889, occasional)
- ALDH18A1: hereditary spastic paraplegia 9A (OMIM:601162)
- ALG9: ALG9-CDG (ORPHA:79328, occasional)
- ALS2: Juvenile amyotrophic lateral sclerosis (ORPHA:300605, very frequent); amyotrophic lateral sclerosis type 2, juvenile (OMIM:205100)
- AP5Z1: hereditary spastic paraplegia 48 (OMIM:613647); Autosomal recessive spastic paraplegia type 48 (ORPHA:306511, frequent)
- ARSI: Autosomal recessive spastic paraplegia type 66 (ORPHA:401815, frequent)
- ARX (aristaless related homeobox): Partington syndrome (ORPHA:94083, frequent); Partington syndrome (OMIM:309510)
- ATL1: hereditary spastic paraplegia 3A (OMIM:182600); Autosomal dominant spastic paraplegia type 3 (ORPHA:100984, very frequent)
- ATP13A2: Juvenile amyotrophic lateral sclerosis (ORPHA:300605, very frequent)
- ATXN10: Spinocerebellar ataxia type 10 (ORPHA:98761, occasional)
- B4GALNT1: hereditary spastic paraplegia 26 (OMIM:609195, 18/18); Autosomal recessive spastic paraplegia type 26 (ORPHA:101006, frequent)
- BCL11A: 2p15p16.1 microdeletion syndrome (ORPHA:261349, frequent)
- BICD2: autosomal dominant childhood-onset proximal spinal muscular atrophy with contractures (OMIM:615290)
- BORCS8: neurodegeneration, infantile-onset, with optic atrophy and brain abnormalities (OMIM:620987, 1/1)
- BSCL2: hereditary spastic paraplegia 17 (OMIM:270685)
- CACNA1C (calcium voltage-gated channel subunit alpha1 C): neurodevelopmental disorder with hypotonia, language delay, and skeletal defects with or without seizures (OMIM:620029, 1/22)
- CAMK2B: intellectual developmental disorder, autosomal dominant 54 (OMIM:617799, 1/10)
- CAPN1: autosomal recessive spastic paraplegia type 76 (OMIM:616907, 11/12); Autosomal recessive spastic paraplegia type 76 (ORPHA:488594, very frequent)
- CCT5: hereditary sensory and autonomic neuropathy with spastic paraplegia (OMIM:256840)
- CLCN4: intellectual disability, X-linked 49 (OMIM:300114); CLCN4-related X-linked intellectual disability syndrome (ORPHA:485350, occasional)
- CLTC: intellectual developmental disorder, autosomal dominant 56 (OMIM:617854, 1/12)
- CNTNAP2: CNTNAP2-related developmental and epileptic encephalopathy (ORPHA:163681, occasional)
- COQ4: Spastic Ataxia 10, Autosomal Recessive (OMIM:620666, 12/15)
- COQ5: coenzyme q10 deficiency, primary, 9 (OMIM:619028, 1/3)
- COX15: cardioencephalomyopathy, fatal infantile, due to cytochrome c oxidase deficiency 2 (OMIM:615119, 1/1)
- CPT1C: Autosomal dominant spastic paraplegia type 73 (ORPHA:444099, very frequent)
- CYP7B1: Autosomal recessive spastic paraplegia type 5A (ORPHA:100986, very frequent); hereditary spastic paraplegia 5A (OMIM:270800, 16/16)
- DARS1: hypomyelination with brain stem and spinal cord involvement and leg spasticity (OMIM:615281, 10/10)
- DDHD1: hereditary spastic paraplegia 28 (OMIM:609340); Autosomal recessive spastic paraplegia type 28 (ORPHA:101008, frequent)
- DNAJC19: Dilated cardiomyopathy with ataxia (ORPHA:66634, very rare)
- EEFSEC: neurodevelopmental disorder with progressive spasticity and brain abnormalities (OMIM:621102, 5/5)
- EIF2AK1: leukoencephalopathy, motor delay, spasticity, and dysarthria syndrome (OMIM:618878, 1/1)
- EPG5: neurodevelopmental disorder with parkinsonism or other movement abnormalities (OMIM:621506, 2/2)
- ERCC1: Cockayne syndrome type 2 (ORPHA:90322, occasional)
- ERCC4: Cockayne syndrome type 1 (ORPHA:90321, occasional)
- ERCC6: Cockayne syndrome type 1 (ORPHA:90321, occasional); Cockayne syndrome type 2 (ORPHA:90322, occasional)
- ERCC8: Cockayne syndrome type 1 (ORPHA:90321, occasional); Cockayne syndrome type 2 (ORPHA:90322, occasional)
- ERLIN1: Autosomal recessive spastic paraplegia type 62 (ORPHA:401785, very frequent); Juvenile amyotrophic lateral sclerosis (ORPHA:300605, very frequent); hereditary spastic paraplegia 62 (OMIM:615681, 7/7)
- ERLIN2: spastic paraplegia 18b, autosomal recessive (OMIM:611225); spastic paraplegia 18a, autosomal dominant (OMIM:620512, 5/5)
- FA2H: hereditary spastic paraplegia 35 (OMIM:612319, 9/9); Autosomal recessive spastic paraplegia type 35 (ORPHA:171629, very frequent)
- FARS2: Autosomal recessive spastic paraplegia type 77 (ORPHA:466722, frequent)
- FBXO7: parkinsonian-pyramidal syndrome (OMIM:260300, 10/10)
- FDXR (ferredoxin reductase): multiple mitochondrial dysfunctions syndrome 9B (OMIM:620887, 1/1)
- FUS: Juvenile amyotrophic lateral sclerosis (ORPHA:300605, very frequent)
- GALC: Late-infantile/juvenile Krabbe disease (ORPHA:206443, frequent); Infantile Krabbe disease (ORPHA:206436, frequent)
- GAMT: guanidinoacetate methyltransferase deficiency (OMIM:612736, 1/5)
- GATAD2B: Severe intellectual disability-poor language-strabismus-grimacing face-long fingers syndrome (ORPHA:363686, occasional)
- GBA2: hereditary spastic paraplegia 46 (OMIM:614409, 5/5); Autosomal recessive cerebellar ataxia with late-onset spasticity (ORPHA:352641, frequent); Autosomal recessive spastic paraplegia type 46 (ORPHA:320391, very frequent)
- GFM2: Combined oxidative phosphorylation defect type 39 (ORPHA:565624, occasional)
- GJC2: Autosomal recessive spastic paraplegia type 44 (ORPHA:320401, very frequent); hereditary spastic paraplegia 44 (OMIM:613206, 3/3)
- GNE: Juvenile amyotrophic lateral sclerosis (ORPHA:300605, very frequent)
- GPRC5B: megalencephalic leukoencephalopathy with subcortical cysts 3 (OMIM:620447, 3/3)
- GTF3C3: neurodevelopmental disorder with dysmorphic facies, brain anomalies, and seizures (OMIM:621201, 1/1)
- H4C5: Tessadori-Van Haaften neurodevelopmental syndrome 3 (OMIM:619950, 1/17)
- HACE1: Spastic paraplegia-severe developmental delay-epilepsy syndrome (ORPHA:464282, frequent); spastic paraplegia-severe developmental delay-epilepsy syndrome (OMIM:616756, 6/8)
- HEPACAM (hepatic and glial cell adhesion molecule): megalencephalic leukoencephalopathy with subcortical cysts 2A (OMIM:613925, 7/10)
- HIKESHI: leukodystrophy, hypomyelinating, 13 (OMIM:616881, 3/6)
- HSPD1: hereditary spastic paraplegia 13 (OMIM:605280); Autosomal dominant spastic paraplegia type 13 (ORPHA:100994, frequent)
- IFIH1: Aicardi-Goutieres syndrome 7 (OMIM:615846, 1/5)
- INPP4A: neurodevelopmental disorder with growth impairment, quadriparesis, and poor or absent speech (OMIM:621354, 5/5)
- INPP5K: muscular dystrophy, congenital, with cataracts and impaired intellectual development (OMIM:617404, occasional)
- KIF1A: spastic paraplegia 30A, autosomal dominant (OMIM:610357); hereditary spastic paraplegia 30B (OMIM:620607, 3/3); Autosomal spastic paraplegia type 30 (ORPHA:101010, very frequent)
- KIF5A: Autosomal dominant spastic paraplegia type 10 (ORPHA:100991, obligate); hereditary spastic paraplegia 10 (OMIM:604187)
- KPNA3 (karyopherin subunit alpha 3): spastic paraplegia 88, autosomal dominant (OMIM:620106, 2/2); Autosomal dominant spastic paraplegia type 37 (ORPHA:171612, frequent)
- KY (kyphoscoliosis peptidase): Kyphoscoliosis-lateral tongue atrophy-hereditary spastic paraplegia syndrome (ORPHA:496689, frequent)
- L1CAM: MASA syndrome (OMIM:303350)
- LONP1: CODAS syndrome (OMIM:600373, 1/8)
- MARS1: Autosomal recessive spastic paraplegia type 70 (ORPHA:401835, frequent)
- MECP2: X-linked intellectual disability-psychosis-macroorchidism syndrome (ORPHA:3077, frequent); intellectual developmental disorder, X-linked, syndromic, Lubs type (OMIM:300260, 17/18)
- MRE11: ataxia-telangiectasia-like disorder 1 (OMIM:604391)
- MT-ATP6: MT-ATP6-related mitochondrial spastic paraplegia (ORPHA:320360, frequent)
- MTHFR: Homocystinuria due to methylene tetrahydrofolate reductase deficiency (ORPHA:395, very frequent)
- MTRFR: hereditary spastic paraplegia 55 (OMIM:615035, 2/2); Autosomal recessive spastic paraplegia type 55 (ORPHA:320375, frequent)
- NDUFA13: mitochondrial complex I deficiency, nuclear type 28 (OMIM:618249, 1/2)
- NEU1: Juvenile sialidosis type 2 (ORPHA:93399, occasional)
- NEXMIF: X-linked intellectual disability, Cantagrel type (OMIM:300912, 3/7)
- NFU1: hereditary spastic paraplegia 93 (OMIM:620938, 2/2)
- NIPA1: Autosomal dominant spastic paraplegia type 6 (ORPHA:100988, very frequent); hereditary spastic paraplegia 6 (OMIM:600363)
- NOTCH3: autosomal recessive cerebral arteriopathy with subcortical infarcts and leukoencephalopathy 1 (OMIM:621295, 1/1)
- NT5C2: Autosomal recessive spastic paraplegia type 45 (ORPHA:320396, very frequent); hereditary spastic paraplegia 45 (OMIM:613162, 2/2)
- ODC1: neurodevelopmental disorder with alopecia and brain abnormalities (OMIM:619075, 1/1)
- OPA1: mitochondrial DNA depletion syndrome 14 (OMIM:621481, 1/1)
- PEX16: peroxisome biogenesis disorder 8B (OMIM:614877, 1/4)
- PGAP1: Autosomal recessive spastic paraplegia type 67 (ORPHA:401820, frequent)
- PGBD5: neurodevelopmental disorder with seizures, hypotonia, and variable spasticity (OMIM:621482, 5/5)
- PI4KA: Bilateral perisylvian polymicrogyria (ORPHA:98889, occasional)
- PIGA: multiple congenital anomalies-hypotonia-seizures syndrome 2 (OMIM:300868)
- PLP1: Pelizaeus-Merzbacher disease, connatal form (ORPHA:280210, very frequent); Pelizaeus-Merzbacher disease in female carriers (ORPHA:280229, occasional); hereditary spastic paraplegia 2 (OMIM:312920)
- PNPLA6: Autosomal recessive spastic paraplegia type 39 (ORPHA:139480, frequent); Boucher-Neuhauser syndrome (OMIM:215470, 3/9)
- POLR1A: acrofacial dysostosis Cincinnati type (OMIM:616462, 1/1)
- PRRT2: Paroxysmal exertion-induced dyskinesia (ORPHA:98811, very rare)
- PSAP: Infantile Krabbe disease (ORPHA:206436, frequent)
- PTPMT1: neurodevelopmental disorder with ataxia and brain abnormalities (OMIM:621199, 1/1)
- RAB18: Warburg micro syndrome 3 (OMIM:614222, 6/12)
- RAB3A: Spinocerebellar ataxia 52 (OMIM:621535, 1/13)
- RAB3GAP2: Autosomal recessive spastic paraplegia type 69 (ORPHA:401830, frequent)
- RARS1: RARS-related autosomal recessive hypomyelinating leukodystrophy (ORPHA:438114, frequent); leukodystrophy, hypomyelinating, 9 (OMIM:616140, 3/4)
- RARS2: pontocerebellar hypoplasia type 6 (OMIM:611523)
- REEP1 (receptor accessory protein 1): hereditary spastic paraplegia 31 (OMIM:610250)
- REL: 2p15p16.1 microdeletion syndrome (ORPHA:261349, frequent)
- REPS1: neurodegeneration with brain iron accumulation 7 (OMIM:617916, 1/2)
- RFXANK: MHC class II deficiency 2 (OMIM:620815, 1/1)
- RNF170: spastic paraplegia 85, autosomal recessive (OMIM:619686, 9/9)
- RTN2: neuronopathy, distal hereditary motor, autosomal recessive 11, with spasticity (OMIM:620854, 13/13); Autosomal dominant spastic paraplegia type 12 (ORPHA:100993, very frequent); hereditary spastic paraplegia 12 (OMIM:604805)
- SACS: Autosomal recessive spastic ataxia of Charlevoix-Saguenay (ORPHA:98, frequent)
- SATB1: KOHLSCHUTTER-TONZ SYNDROME-LIKE (OMIM:619229, 3/25)
- SATB2: SATB2-associated syndrome due to a chromosomal rearrangement (ORPHA:251028, occasional)
- SELENOI: spastic paraplegia 81, autosomal recessive (OMIM:618768, 4/4)
- SIGMAR1: Juvenile amyotrophic lateral sclerosis (ORPHA:300605, very frequent); amyotrophic lateral sclerosis type 16 (OMIM:614373, 6/6)
- SLC1A4: Spastic tetraplegia-thin corpus callosum-progressive postnatal microcephaly syndrome (ORPHA:447997, frequent)
- SLC2A1: Paroxysmal exertion-induced dyskinesia (ORPHA:98811, very rare)
- SLC33A1: Autosomal dominant spastic paraplegia type 42 (ORPHA:171863, very frequent)
- SOD1: spastic tetraplegia and axial hypotonia, progressive (OMIM:618598, 1/1)
- SORD (sorbitol dehydrogenase): Juvenile amyotrophic lateral sclerosis (ORPHA:300605, very frequent)
- SPART: Troyer syndrome (OMIM:275900, 2/2)
- SPAST: hereditary spastic paraplegia 4 (OMIM:182601); Autosomal dominant spastic paraplegia type 4 (ORPHA:100985, frequent)
- SPG11: Juvenile amyotrophic lateral sclerosis (ORPHA:300605, very frequent); hereditary spastic paraplegia 11 (OMIM:604360)
- SPG7: hereditary spastic paraplegia 7 (OMIM:607259, 3/3)
- SPTLC1: amyotrophic lateral sclerosis 27, juvenile (OMIM:620285, 6/11); Juvenile amyotrophic lateral sclerosis (ORPHA:300605, very frequent)
- SPTLC2: Juvenile amyotrophic lateral sclerosis (ORPHA:300605, very frequent)
- SRPX2: Bilateral perisylvian polymicrogyria (ORPHA:98889, occasional)
- STUB1 (STIP1 homology and U-box containing protein 1): Autosomal recessive cerebellar ataxia due to STUB1 deficiency (ORPHA:412057, occasional)
- SYNE1: Juvenile amyotrophic lateral sclerosis (ORPHA:300605, very frequent); Autosomal recessive ataxia, Beauce type (ORPHA:88644, frequent)
- TANGO2: recurrent metabolic encephalomyopathic crises-rhabdomyolysis-cardiac arrhythmia-intellectual disability syndrome (OMIM:616878, 2/2)
- TARDBP (TAR DNA binding protein): Juvenile amyotrophic lateral sclerosis (ORPHA:300605, very frequent)
- TBCD: early-onset progressive diffuse brain atrophy-microcephaly-muscle weakness-optic atrophy syndrome (OMIM:617193, 7/7)
- TCEAL1 (transcription elongation factor A like 1): neurodevelopmental disorder with gait disturbance, dysmorphic facies, and behavioral abnormalities, X-linked (OMIM:301094, 1/7)
- TFG: hereditary spastic paraplegia 57 (OMIM:615658, 2/2)
- TMEM63C: spastic paraplegia 87, autosomal recessive (OMIM:619966, 7/7)
- TPK1: childhood encephalopathy due to thiamine pyrophosphokinase deficiency (OMIM:614458, 1/5)
- TRMT2B: Juvenile amyotrophic lateral sclerosis (ORPHA:300605, very frequent)
- TSPOAP1: dystonia 22, juvenile-onset (OMIM:620453, 1/3)
- TTI1: neurodevelopmental disorder with microcephaly and movement abnormalities (OMIM:620445, 4/11)
- UBAP1: spastic paraplegia 80, autosomal dominant (OMIM:618418, 29/30); Autosomal dominant spastic paraplegia type 12 (ORPHA:100993, very frequent)
- UBE4A (ubiquitination factor E4A): neurodevelopmental disorder with hypotonia and gross motor and speech delay (OMIM:619639, 5/8)
- UBQLN2: Juvenile amyotrophic lateral sclerosis (ORPHA:300605, very frequent)
- UCHL1: early-onset progressive neurodegeneration-blindness-ataxia-spasticity syndrome (OMIM:615491, 5/6); spastic paraplegia 79A, autosomal dominant, with ataxia (OMIM:620221, 24/31)
- UGGT1: Congenital disorder of glycosylation, type IICC (OMIM:621381, 1/1)
- USP8: Autosomal recessive spastic paraplegia type 59 (ORPHA:401795, frequent)
- VAMP1: Autosomal dominant spastic ataxia type 1 (ORPHA:251282, very frequent)
- VCP: frontotemporal dementia and/or amyotrophic lateral sclerosis 6 (OMIM:613954, 1/9)
- VPS41: spinocerebellar ataxia, autosomal recessive 29 (OMIM:619389, 1/9)
- VWA3B: spinocerebellar ataxia, autosomal recessive 22 (OMIM:616948)
- WASHC5: hereditary spastic paraplegia 8 (OMIM:603563, 10/10); Autosomal dominant spastic paraplegia type 8 (ORPHA:100989, very frequent)
- WDR48: Autosomal recessive spastic paraplegia type 60 (ORPHA:401800, frequent)
- WWOX: autosomal recessive spinocerebellar ataxia 12 (OMIM:614322, 2/6)
- XPO1: 2p15p16.1 microdeletion syndrome (ORPHA:261349, frequent)
- ZFR: Autosomal recessive spastic paraplegia type 71 (ORPHA:401840, frequent)
- ZFYVE26: hereditary spastic paraplegia 15 (OMIM:270700); Kjellin syndrome (ORPHA:100996, frequent)
- ZNF668: neurodevelopmental disorder with poor growth, large ears, and dysmorphic facies (OMIM:620194, 1/3)

Genes in whose patients this phenotype was looked for and not seen (1):
- ACTB (actin beta): ACTB-associated syndromic thrombocytopenia (OMIM:620475, 0/7)

Further genes annotated to more specific terms (133):
- ABHD16A (abhydrolase domain containing 16A, phospholipase)
- ADAR (adenosine deaminase RNA specific)
- AFG3L2 (AFG3 like matrix AAA peptidase subunit 2)
- AIFM1 (apoptosis inducing factor mitochondria associated 1)
- AIMP1 (aminoacyl tRNA synthetase complex interacting multifunctional protein 1)
- ALDH3A2 (aldehyde dehydrogenase 3 family member A2)
- AMFR (autocrine motility factor receptor)
- AMPD2 (adenosine monophosphate deaminase 2)
- ANG (angiogenin)
- ANXA11 (annexin A11)
- AP4B1 (adaptor related protein complex 4 subunit beta 1)
- AP4E1 (adaptor related protein complex 4 subunit epsilon 1)
- AP4M1 (adaptor related protein complex 4 subunit mu 1)
- AP4S1 (adaptor related protein complex 4 subunit sigma 1)
- ARG1 (arginase 1)
- ARL6IP1 (ARL6 interacting reticulophagy regulator 1)
- ASCC3 (activating signal cointegrator 1 complex subunit 3)
- ATP5F1A (ATP synthase F1 subunit alpha)
- ATP5F1D (ATP synthase F1 subunit delta)
- ATP5F1E (ATP synthase F1 subunit epsilon)
- ATP5MC3 (ATP synthase membrane subunit c locus 3)
- ATP5MK (ATP synthase membrane subunit k)
- ATP5PO (ATP synthase peripheral stalk subunit OSCP)
- ATP6AP2 (ATPase H+ transporting accessory protein 2)
- ATPAF2 (ATP synthase mitochondrial F1 complex assembly factor 2)
- ATRX (ATRX chromatin remodeler)
- ATXN2 (ataxin 2)
- BCOR (BCL6 corepressor)
- BTD (biotinidase)
- C19orf12 (chromosome 19 open reading frame 12)
- CACNA1D (calcium voltage-gated channel subunit alpha1 D)
- CCDC88C (coiled-coil and HOOK domain protein 88C)
- CCNF (cyclin F)
- CFAP410 (cilia and flagella associated protein 410)
- CHCHD10 (coiled-coil-helix-coiled-coil-helix domain containing 10)
- CHMP2B (charged multivesicular body protein 2B)
- COASY (Coenzyme A synthase)
- CYP27A1 (cytochrome P450 family 27 subfamily A member 1)
- CYP2U1 (cytochrome P450 family 2 subfamily U member 1)
- DAO (D-amino acid oxidase)
- DCTN1 (dynactin subunit 1)
- DDHD2 (DDHD domain containing 2)
- DNM1L (dynamin 1L)
- DSTYK (dual serine/threonine and tyrosine protein kinase)
- EDNRB (endothelin receptor type B)
- ELOVL1 (ELOVL fatty acid elongase 1)
- ENTPD1 (ectonucleoside triphosphate diphosphohydrolase 1)
- ERBB4 (erb-b2 receptor tyrosine kinase 4)
- FAR1 (fatty acyl-CoA reductase 1)
- FIG4 (FIG4 phosphoinositide 5-phosphatase)
- FLRT1 (fibronectin leucine rich transmembrane protein 1)
- FLVCR1 (FLVCR choline and heme transporter 1)
- GAN (gigaxonin)
- GBA1 (glucosylceramidase beta 1)
- GBE1 (1,4-alpha-glucan branching enzyme 1)
- GFAP (glial fibrillary acidic protein)
- GJA1 (gap junction protein alpha 1)
- GLE1 (GLE1 RNA export mediator)
- GLT8D1 (glycosyltransferase 8 domain containing 1)
- GOT2 (glutamic-oxaloacetic transaminase 2)
- GPT2 (glutamic--pyruvic transaminase 2)
- HMBS (hydroxymethylbilane synthase)
- HNRNPA1 (heterogeneous nuclear ribonucleoprotein A1)
- HPDL (4-hydroxyphenylpyruvate dioxygenase like)
- IBA57 (iron-sulfur cluster assembly factor IBA57)
- IDUA (alpha-L-iduronidase)
- INTS8 (integrator complex subunit 8)
- KDM5C (lysine demethylase 5C)
- KIDINS220 (kinase D interacting substrate 220)
- KLC2 (kinesin light chain 2)
- LAMB1 (laminin subunit beta 1)
- LRP12 (LDL receptor related protein 12)
- LSM11 (LSM11, U7 small nuclear RNA associated)
- LYST (lysosomal trafficking regulator)
- MAG (myelin associated glycoprotein)
- MAN2B1 (mannosidase alpha class 2B member 1)
- MATR3 (matrin 3)
- MED13L (mediator complex subunit 13L)
- MICOS13 (mitochondrial contact site and cristae organizing system subunit 13)
- MT-ATP8 (mitochondrially encoded ATP synthase 8)
- MTPAP (mitochondrial poly(A) polymerase)
- NEFH (neurofilament heavy chain)
- NEK1 (NIMA related kinase 1)
- OPA3 (outer mitochondrial membrane lipid metabolism regulator OPA3)
- OPTN (optineurin)
- PAX3 (paired box 3)
- PDHX (pyruvate dehydrogenase complex component X)
- PEX3 (peroxisomal biogenesis factor 3)
- PFN1 (profilin 1)
- PNP (purine nucleoside phosphorylase)
- POLG (DNA polymerase gamma, catalytic subunit)
- POLR3GL (RNA polymerase III subunit GL)
- PPIB (peptidylprolyl isomerase B)
- PPP1R15B (protein phosphatase 1 regulatory subunit 15B)
- PRPH (peripherin)
- PRUNE1 (prune exopolyphosphatase 1)
- RAP1GDS1 (Rap1 GTPase-GDP dissociation stimulator 1)
- REEP2 (receptor accessory protein 2)
- RNASEH2A (ribonuclease H2 subunit A)
- RNASEH2B (ribonuclease H2 subunit B)
- RNASEH2C (ribonuclease H2 subunit C)
- RNF220 (ring finger protein 220)
- RNU7-1 (RNA, U7 small nuclear 1)
- RPS6KC1 (ribosomal protein S6 kinase C1)
- SAMHD1 (SAM and HD domain containing deoxynucleoside triphosphate triphosphohydrolase 1)
- SDHA (succinate dehydrogenase complex flavoprotein subunit A)
- SDHAF1 (succinate dehydrogenase complex assembly factor 1)
- SDHB (succinate dehydrogenase complex iron sulfur subunit B)
- SDHD (succinate dehydrogenase complex subunit D)
- SETX (senataxin)
- SLC16A2 (solute carrier family 16 member 2)
- SLC25A15 (solute carrier family 25 member 15)
- SLC30A10 (solute carrier family 30 member 10)
- SOX10 (SRY-box transcription factor 10)
- SPG21 (SPG21 abhydrolase domain containing, maspardin)
- SPTAN1 (spectrin alpha, non-erythrocytic 1)
- SQSTM1 (sequestosome 1)
- STXBP1 (syntaxin binding protein 1)
- TAF15 (TATA-box binding protein associated factor 15)
- TBCE (tubulin folding cofactor E)
- TBK1 (TANK binding kinase 1)
- TECPR2 (tectonin beta-propeller repeat containing 2)
- TOE1 (target of EGR1, exonuclease)
- TREM2 (triggering receptor expressed on myeloid cells 2)
- TREX1 (three prime repair exonuclease 1)
- TRMT10A (tRNA methyltransferase 10A)
- TTC19 (tetratricopeptide repeat domain 19)
- TTR (transthyretin)
- UNC13A (unc-13 homolog A)
- VAPB (VAMP associated protein B and C)
- VPS37A (VPS37A subunit of ESCRT-I)
- WDR45 (WD repeat domain 45)
- WDR45B (WD repeat domain 45B)
